# ZXDC (ZXD family zinc finger C) (part 2 of 2)

Organism: Homo sapiens
Source: TFLink, small- and large-scale evidence

Targets, continued:
NCBP2AS2, NCBP3, NCEH1, NCOA3, NCOA4, NCOR2, NCSTN, NDRG1, NDUFA12, NDUFA13, NDUFA3, NDUFA5, NDUFA6, NDUFAF1, NDUFAF4, NDUFAF5, NDUFAF7, NDUFB3, NDUFB7, NDUFB9, NDUFC2, NDUFC2-KCTD14, NDUFS2, NDUFS3, NDUFS4,
NDUFS7, NEBL, NECAP1, NECAP2, NEDD4, NELFE, NEMF, NEMP1, NEO1, NET1, NEU1, NEURL2, NF2, NFAT5, NFATC2, NFATC4, NFE2L2, NFKB1, NFKBIA, NFKBIZ, NFXL1, NFYB, NFYC, NGDN, NGEF,
NGLY1, NHLRC3, NHP2, NHS, NIBAN2, NIF3L1, NIFK, NIP7, NIPSNAP1, NKAIN1, NKAP, NKTR, NKX2-1, NLGN2, NLRC5, NMD3, NME1, NME2, NME6, NMI, NMRAL1, NMT1, NOL10, NOL11, NOL7,
NOL9, NOLC1, NONO, NOP16, NOSIP, NOXA1, NPAT, NPM1, NQO1, NQO2, NR1D1, NR1H2, NR1H3, NR2C1, NR2C2AP, NR2F2, NR4A2, NRAS, NRBF2, NRBP1, NRCAM, NRDC, NRIP1, NRP1, NRXN3,
NSA2, NSDHL, NSG2, NSL1, NSMCE1, NSMCE2, NSUN3, NSUN4, NSUN5, NSUN6, NSUN7, NT5DC3, NTN1, NUAK2, NUBPL, NUCLEOLIN, NUDCD3, NUDT12, NUDT16, NUDT5, NUDT8, NUDT9, NUF2, NUFIP1, NUMA1,
NUMBL, NUP107, NUP133, NUP42, NUP43, NUP54, NUP58, NUP62CL, NUP85, NUS1, NUSAP1, NVL, NXNL2, OAT, OBSL1, OCIAD1, OCLN, ODAD4, OFD1, OGA, OGFOD2, OGG1, OGT, OIP5, OLA1,
OMA1, ONECUT1, OPA1, OPA3, ORAI3, ORC3, OSBPL10, OSBPL1A, OSBPL2, OSBPL8, OSCAR, OSGEPL1, OTUD3, OTUD6B, OTUD7B, OVOL1, OVOL2, OXA1L, OXLD1, OXR1, OXSM, OXSR1, P2RY6, P4HA1, P4HTM,
PA2G4, PAAF1, PABPC4L, PABPN1, PACS1, PACSIN1, PAF1, PAFAH2, PAK1, PAK1IP1, PAK4, PAK5, PALB2, PALM2AKAP2, PAM, PANK1, PARD3, PARD6G, PARK7, PARL, PARN, PARP2, PARP4, PARP6, PATJ,
PATZ1, PAXBP1, PAXIP1, PBK, PBX1, PC, PCBP1, PCBP2, PCBP3, PCCA, PCDH1, PCDH9, PCDHB9, PCDHGC3, PCED1B, PCF11, PCLAF, PCLO, PCNX3, PDCD11, PDCD5, PDCD6, PDCL, PDCL3, PDE6D,
PDE8A, PDF, PDGFB, PDK2, PDSS1, PDSS2, PDXDC1, PDXK, PDZD2, PDZK1, PEBP1, PEMT, PER2, PEX1, PEX12, PEX13, PEX14, PEX16, PEX19, PEX2, PEX3, PEX39, PEX7, PFDN4, PFKFB2,
PFKFB3, PFKM, PFN2, PGAP4, PGBD2, PGBD4, PHACTR4, PHF14, PHF21A, PHF5A, PHIP, PHKA2, PHLDB2, PHYH, PI4K2A, PI4K2B, PI4KA, PIAS3, PIAS4, PIBF1, PICALM, PIGC, PIGG, PIGL, PIGM,
PIGO, PIH1D1, PIK3C2G, PIK3CA, PIK3R1, PIK3R3, PIKFYVE, PIM1, PIMREG, PIN4, PINX1, PIP4P2, PIP5K1B, PIR, PITPNM1, PITPNM2, PIWIL2, PJVK, PKD1L2, PKHD1L1, PKM, PKP2, PKP3, PKP4, PLA2G15,
PLA2G4B, PLAC1, PLCB4, PLD1, PLD3, PLEC, PLEKHA3, PLEKHA6, PLEKHA8, PLEKHB1, PLEKHF2, PLEKHG2, PLEKHH3, PLEKHM3, PLK1, PLK2, PLK3, PLK4, PLOD2, PLPP3, PLPP6, PLSCR1, PLXDC1, PLXNB1, PLXNB2,
PMEPA1, PML, PMPCB, PMS2, PNKD, PNN, PNO1, PNP, PNPLA8, PNPO, PNPT1, PNRC1, PNRC2, POC1B, POC1B-GALNT4, POF1B, POFUT3, POGZ, POLA1, POLD3, POLD4, POLDIP2, POLDIP3, POLE3, POLG,
POLG2, POLI, POLQ, POLR1A, POLR1B, POLR1D, POLR1F, POLR1H, POLR2A, POLR2B, POLR2G, POLR2J3, POLR2K, POLR2M, POLR3A, POLR3B, POLR3C, POLR3F, POLR3K, POP4, POP7, POR, POT1, POU2F3, PPCDC,
PPFIA3, PPFIBP2, PPHLN1, PPIG, PPIH, PPIL3, PPIP5K2, PPM1A, PPM1G, PPM1H, PPM1J, PPM1L, PPP1CC, PPP1R12B, PPP1R12C, PPP1R14B, PPP1R15A, PPP1R1C, PPP1R21, PPP1R26, PPP1R35, PPP1R37, PPP1R3D, PPP1R9B, PPP2R1A,
PPP2R3A, PPP2R3C, PPP2R5B, PPP2R5C, PPP2R5E, PPP3CB, PPP3R1, PPP4R3A, PPP4R3B, PPP6C, PPP6R1, PPP6R3, PPWD1, PRADC1, PRC1, PRCP, PRDX1, PRDX5, PRELP, PRICKLE3, PRICKLE4, PRIM2, PRKAB1, PRKAB2, PRKCD,
PRKCE, PRKCH, PRKDC, PRKRA, PRKRIP1, PRLR, PRMT1, PRMT5, PRMT6, PRMT7, PROM2, PRORP, PROSER1, PROSER2, PRPF18, PRPF38B, PRPF40B, PRPF6, PRPSAP1, PRR14, PRR14L, PRR15L, PRRC2A, PRRC2C, PRRG2,
PRRT1B, PRRT2, PRSS22, PRSS23, PRSS27, PRTFDC1, PSCA, PSEN1, PSIP1, PSMA1, PSMA3, PSMA6, PSMB1, PSMB10, PSMB3, PSMB6, PSMB7, PSMB9, PSMC1, PSMC2, PSMC3, PSMC6, PSMD3, PSMD5, PSMD6,
PSMD7, PSMD8, PSME3IP1, PSMF1, PSMG3, PTBP1, PTCD1, PTCD2, PTCD3, PTEN, PTER, PTGER4, PTGES3, PTK2B, PTK6, PTMS, PTP4A2, PTPA, PTPN14, PTPN18, PTPN21, PTPN4, PTPRH, PUM3, PUS10,
PYM1, PYROXD1, PYROXD2, QNG1, QTRT2, R3HCC1, RAB11A, RAB11FIP1, RAB14, RAB18, RAB25, RAB26, RAB2B, RAB3D, RAB3GAP1, RAB3GAP2, RAB8B, RABEPK, RABGAP1L, RABGGTB, RABL3, RAC1, RAC3, RACGAP1, RAD1,
RAD21, RAD23A, RAD23B, RAD50, RAD51C, RAD52, RAD9B, RADIL, RADX, RAF1, RAG1, RALA, RALGAPB, RALGDS, RANBP2, RANBP6, RAP2A, RAP2B, RAPGEF2, RAPGEF6, RAPGEFL1, RARA, RARG, RARS2, RASAL1,
RASAL2, RASEF, RASGEF1C, RBBP5, RBBP6, RBBP8, RBBP8NL, RBIS, RBL2, RBM12B, RBM17, RBM20, RBM25, RBM26, RBM27, RBM28, RBM34, RBM39, RBM4, RBM45, RBM47, RBM48, RBM4B, RBM8A, RBMS2,
RBMX, RBPJ, RBSN, RC3H2, RCAN1, RCHY1, RDH13, RDX, RECQL, RECQL4, RECQL5, REL, RELT, REPS1, RERE, RESF1, RETSAT, REV1, REX1BD, REXO4, REXO5, RFC1, RFC3, RFC4, RFC5,
RFESD, RFFL, RFK, RFXANK, RGL1, RGL2, RGS17, RGS20, RGS3, RGS5, RHBG, RHEB, RHOB, RHOBTB2, RHOBTB3, RHOC, RHOD, RHOF, RHOH, RHPN2, RIC8B, RIF1, RILP, RINT1, RIOK3,
RIOX1, RLF, RLIM, RMDN3, RMI1, RMND1, RMND5A, RNASE11, RND1, RND3, RNF103, RNF114, RNF115, RNF13, RNF139, RNF144B, RNF146, RNF168, RNF185, RNF20, RNF212, RNF216, RNF217, RNF223, RNF224,
RNF225, RNF24, RNF25, RNF38, RNF39, RNF43, RNF44, RNF6, RNF7, RNFT1, RNFT2, RNGTT, RNPS1, RO60, ROBO1, RPA2, RPA3, RPAP2, RPGR, RPL10, RPL10A, RPL11, RPL12, RPL13, RPL13A,
RPL17, RPL17-C18orf32, RPL18, RPL22, RPL22L1, RPL23A, RPL24, RPL26, RPL26L1, RPL28, RPL29, RPL30, RPL31, RPL34, RPL36, RPL36A, RPL36A-HNRNPH2, RPL37, RPL37A, RPL38, RPL41, RPL5, RPL7A, RPL8, RPLP0,
RPN2, RPP40, RPRD1A, RPRD1B, RPRD2, RPS11, RPS12, RPS14, RPS15, RPS15A, RPS16, RPS17, RPS19, RPS2, RPS20, RPS25, RPS27A, RPS29, RPS3, RPS3A, RPS6, RPS6KA5, RPS7, RPS8, RPSA,
RRAGB, RRAS, RRP15, RRS1, RSBN1, RSL24D1, RSPO2, RSPRY1, RSRC1, RSRP1, RTBDN, RTF2, RTN4, RUSF1, RUVBL1, RUVBL2, RWDD1, RYR2, S100A1, S100A10, S100A11, S100A12, S100A13, S100A14, S100A16,
S100A2, S100A4, S100A8, S100A9, S100PBP, SAAL1, SAC3D1, SACM1L, SAE1, SALL4, SAMD11, SAMD4A, SAMD4B, SAMTOR, SAP18, SAPCD2, SAR1A, SAR1B, SARM1, SASS6, SAT1, SATB2, SAXO4, SBDS, SBK2,
SCAF1, SCAF11, SCAI, SCAMP1, SCAMP3, SCAMP4, SCAND1, SCAP, SCFD2, SCGB1D2, SCLT1, SCN2A, SCNM1, SCNN1A, SCP2, SCRIB, SCRN2, SDAD1, SDE2, SDHD, SDR16C5, SDR42E1, SEC13, SEC14L1, SEC14L2,
SEC14L5, SEC22A, SEC22B, SEC22C, SEC62, SECISBP2, SECISBP2L, SELENBP1, SELENOH, SELENOM, SEM1, SEMA3B, SEMA3C, SEMA3E, SEMA3F, SEMA4A, SEMA4B, SEMA4D, SEMA6A, SENP7, SEPSECS, SEPTIN9, SERINC4, SERPINA1, SERPINB1,
SERPINF1, SERTAD1, SERTAD3, SESN1, SETD1A, SETD5, SETDB1, SEZ6L2, SF3A3, SF3B1, SF3B4, SF3B5, SF3B6, SFI1, SFN, SFR1, SFT2D1, SFT2D3, SFXN5, SGF29, SGK3, SGMS1, SGMS2, SGO1, SGO2,
SGPP1, SGSM2, SH2B1, SH2D6, SH3BGRL, SH3BP2, SH3BP5L, SH3GL1, SH3RF2, SH3TC1, SH3YL1, SHB, SHOC2, SHPRH, SIAH2, SIKE1, SIL1, SIPA1L3, SIRT4, SIRT6, SIVA1, SIX4, SIX5, SKA3, SKAP2,
SKIC2, SKIL, SLAIN2, SLBP, SLC11A2, SLC15A2, SLC15A4, SLC16A10, SLC16A3, SLC16A5, SLC19A1, SLC19A3, SLC1A5, SLC20A1, SLC20A2, SLC24A1, SLC25A25, SLC25A26, SLC25A3, SLC25A32, SLC25A36, SLC25A40, SLC25A43, SLC25A51, SLC25A53,
SLC27A3, SLC27A5, SLC29A2, SLC2A1, SLC2A10, SLC33A1, SLC35B1, SLC35D2, SLC35D4, SLC35E1, SLC35E2A, SLC36A1, SLC38A1, SLC38A10, SLC38A12, SLC38A6, SLC39A13, SLC39A3, SLC39A8, SLC3A2, SLC44A1, SLC45A4, SLC4A7, SLC66A3, SLC6A14,
SLC6A6, SLC7A6, SLC7A8, SLC8A2, SLC9A1, SLC9A6, SLC9B1, SLCO4C1, SLF1, SLFN12, SLITRK6, SLMAP, SLX4IP, SMAD3, SMAD6, SMARCA5, SMARCAD1, SMARCD1, SMARCD2, SMC3, SMCR8, SMDT1, SMG1, SMG5, SMG7,
SMG8, SMIM12, SMIM14, SMIM15, SMIM26, SMIM30, SMIM31, SMIM7, SMPD4, SMYD5, SNAI2, SNAP23, SNAP29, SNAP47, SNAPC5, SND1, SNIP1, SNRNP25, SNRNP27, SNRNP48, SNRPA1, SNRPB, SNRPB2, SNRPC, SNRPD1,
SNRPD3, SNRPE, SNRPF, SNRPG, SNTB2, SNTG1, SNX1, SNX12, SNX15, SNX17, SNX24, SNX30, SNX8, SOCS2, SOD2, SON, SOS1, SOX12, SOX2, SOX7, SP3, SPAG1, SPAG17, SPAM1, SPART,
SPATA20, SPECC1L, SPEF2, SPEG, SPG11, SPHK2, SPIN3, SPINT1, SPIRE2, SPNS1, SPOCD1, SPOP, SPOUT1, SPPL2A, SPPL2B, SPRED2, SPRING, SPRY4, SPRYD7, SPTBN1, SPTLC1, SPTLC2, SPTSSB, SPTY2D1, SQOR,
SQSTM1, SRA1, SRBD1, SRC, SRCAP, SREBF1, SREBF2, SREK1IP1, SRFBP1, SRGAP3, SRI, SRP68, SRP72, SRP9, SRRM1, SRRT, SRSF1, SRSF10, SRSF11, SRSF3, SRSF5, SRSF7, SS18L2, SSB, SSBP1,
SSBP2, SSH3, SSR3, SSRP1, SSTR5, ST3GAL4, ST7, STAG1, STAG2, STAM2, STAP2, STARD10, STARD4, STARD6, STAT1, STAT2, STAT3, STAT6, STC1, STC2, STEAP4, STEEP1, STK16, STK17A, STK35,
STK36, STK38L, STK40, STMN1, STMN3, STOML1, STON1, STON2, STRADA, STRIP1, STRN, STRN4, STX10, STX16, STX16-NPEPL1, STX18, STX19, STX3, STXBP2, STXBP3, STYK1, STYXL1, SUB1, SUCLG2, SUDS3,
SUGCT, SULF2, SULT2B1, SULT6B1, SUMF1, SUMF2, SUOX, SUPT4H1, SUPT5H, SURF6, SUSD6, SUV39H1, SVIP, SVOP, SYAP1, SYBU, SYCE2, SYCP2, SYF2, SYNCRIP, SYNE1, SYT1, SYT12, SYT7, SYT8,
SYTL1, SYTL2, SYTL5, SZRD1, TAB3, TACC1, TACC3, TACO1, TAF11, TAF12, TAF13, TAF15, TAF1A, TAF1B, TAF1C, TAF1D, TAF2, TAF3, TAF7, TAF8, TAF9B, TAFA2, TAFA4, TAFAZZIN, TAL2,
TAMM41, TANC1, TANK, TAOK1, TAOK3, TARS1, TARS2, TAS1R1, TASOR, TASOR2, TAT, TATDN1, TATDN3, TAX1BP1, TAX1BP3, TBC1D10A, TBC1D12, TBC1D15, TBC1D16, TBC1D19, TBC1D2, TBC1D22A, TBC1D23, TBC1D8B, TBC1D9,
TBCC, TBCD, TBCE, TBKBP1, TBL1X, TBL1XR1, TBP, TBPL1, TBX2, TCAF1, TCEANC, TCERG1, TCF12, TCF25, TCF7L2, TCHHL1, TCHP, TCIRG1, TCN1, TCTN3, TDG, TDP1, TEAD1, TEAD2, TECPR1,
TEDC1, TEFM, TENT2, TERF1, TERF2, TESMIN, TEX14, TEX2, TEX9, TFAP2A, TFAP2C, TFAP4, TFDP2, TFE3, TFF1, TFRC, TGFB1, TGFB3, TGFBI, TGIF1, TGS1, THADA, THAP1, THAP6, THAP7,
THEM6, THG1L, THOC1, THOC2, THOC5, THSD4, THTPA, THUMPD1, THUMPD3, TICAM2, TIGD7, TIMM29, TIMM50, TIMM8B, TINAGL1, TIPARP, TIPIN, TIPRL, TJAP1, TJP1, TJP2, TJP3, TKFC, TLCD1, TLCD3B,
TLE3, TLE5, TLK2, TLNRD1, TM2D1, TM2D3, TM4SF19, TM4SF4, TM7SF2, TM9SF2, TMA16, TMBIM1, TMC1, TMC4, TMC7, TMC8, TMCC1, TMCO1, TMED2, TMED3, TMED7, TMEM101, TMEM102, TMEM11, TMEM120A,
TMEM126B, TMEM128, TMEM129, TMEM131, TMEM132A, TMEM134, TMEM144, TMEM14A, TMEM14B, TMEM14C, TMEM154, TMEM161B, TMEM167B, TMEM170A, TMEM177, TMEM179B, TMEM18, TMEM181, TMEM184A, TMEM184B, TMEM184C, TMEM190, TMEM198, TMEM205, TMEM209,
TMEM223, TMEM234, TMEM238L, TMEM242, TMEM248, TMEM253, TMEM256, TMEM256-PLSCR3, TMEM260, TMEM265, TMEM38A, TMEM39A, TMEM41A, TMEM63C, TMEM68, TMEM69, TMEM79, TMEM91, TMEM94, TMEM97, TMF1, TMPO, TMPRSS11E, TMPRSS11F, TMPRSS13,
TMPRSS4, TMPRSS6, TMSB4X, TMTC2, TNFAIP3, TNFRSF10B, TNFRSF1A, TNFRSF21, TNPO1, TNPO2, TNRC18, TNRC6B, TOB1, TOB2, TOMM22, TOMM40, TOMM5, TOMM6, TOP3A, TOP3B, TOR1A, TOR1AIP1, TOR3A, TOX4, TPBG,
TPCN2, TPD52, TPD52L1, TPD52L2, TPK1, TPM3, TPRA1, TPRG1, TPRKB, TPRN, TPT1, TRA2B, TRABD2A, TRADD, TRAF4, TRAF6, TRAF7, TRAPPC12, TRAPPC13, TRAPPC2, TRAPPC2B, TRAPPC2L, TRAPPC4, TRAPPC6B, TRAPPC8,
TRAPPC9, TRAV12-2, TRAV30, TRDMT1, TRERF1, TREX1, TRIAP1, TRIB1, TRIB3, TRIM23, TRIM25, TRIM27, TRIM29, TRIM33, TRIM35, TRIM37, TRIM41, TRIM46, TRIM47, TRIM56, TRIM62, TRIP12, TRIP4, TRIR, TRMT1,
TRMT10C, TRMT112, TRMT13, TRMT44, TRMT5, TRMT61B, TRMT9B, TRNAU1AP, TROAP, TRPM4, TRPV2, TRPV3, TSC1, TSC22D1, TSC22D3, TSC22D4, TSEN34, TSEN54, TSFM, TSG101, TSHZ1, TSLIG3B, TSN, TSPAN13, TSPAN6,
TSPAN9, TSPYL5, TSR1, TSSC4, TSSK3, TSSK6, TSTD1, TSTD2, TTC13, TTC14, TTC21B, TTC23L, TTC27, TTC32, TTC33, TTC36, TTC39A, TTC5, TTC6, TTI2, TTK, TTL, TTLL5, TUBA1A, TUBA1C,
TUBB4B, TUFT1, TUSC1, TUT1, TVP23B, TXNIP, TXNL1, TXNRD1, TYSND1, TYW1, TYW3, TYW5, U2AF2, U2SURP, UBA1, UBA2, UBA52, UBA6, UBALD2, UBB, UBC, UBE2A, UBE2C, UBE2D2, UBE2D3,
UBE2I, UBE2Q1, UBE2R2, UBE2S, UBE2Z, UBE3B, UBE3D, UBE4A, UBL4A, UBL5, UBLCP1, UBOX5, UBP1, UBQLN4, UBR2, UBR5, UBXN1, UBXN4, UCHL5, UCKL1, UCP2, UEVLD, UFL1, UFM1, UFSP1,
UGDH, UGGT1, UGP2, UGT1A6, UGT2B15, UHMK1, UHRF2, UIMC1, ULBP1, ULBP3, ULK4, UMAD1, UMODL1, UMPS, UNC13D, UNC45A, UNKL, UPF3B, UPK2, UPK3BL1, UPP2, UQCC3, UQCC4, UQCC6, UQCR10,
UQCRC2, UQCRH, UQCRQ, URB1, UROD, USO1, USP1, USP15, USP30, USP36, USP39, USP4, USP43, USP53, USP54, USP9X, USPL1, UTP14A, UTP18, UTP3, UTP6, UTRN, UVSSA, VAC14, VAMP1,
VAMP2, VAMP7, VAMP8, VARS2, VASP, VAV3, VAX2, VCPKMT, VEPH1, VEZF1, VGF, VILL, VIP, VIRMA, VIT, VKORC1, VMA12, VMP1, VNN3P, VPS11, VPS13C, VPS18, VPS28, VPS29, VPS33A,
VPS33B, VPS35L, VPS37C, VPS41, VPS45, VPS4B, VPS50, VPS51, VPS53, VPS72, VRK1, VRK2, VRTN, VSIG10, VTA1, VWA7, WASHC2A, WASHC5, WBP1, WBP1L, WBP4, WDFY2, WDPCP, WDR11, WDR13,
WDR19, WDR31, WDR36, WDR37, WDR41, WDR43, WDR44, WDR45, WDR48, WDR6, WDR70, WDR73, WDR74, WDR77, WDR87, WDR90, WFDC13, WIPI1, WNT2B, WRAP73, WSB2, WTAP, WWC1, WWOX, WWP1,
XKR9, XKRX, XPC, XPNPEP1, XPO1, XRCC5, XRN2, XTBD1, YARS1, YBEY, YDJC, YES1, YIF1B, YIPF2, YJU2B, YKT6, YLPM1, YME1L1, YOD1, YTHDC1, YTHDF2, YWHAB, YWHAQ, YWHAZ, ZBED11,
ZBED8L, ZBTB10, ZBTB11, ZBTB12, ZBTB14, ZBTB20, ZBTB21, ZBTB22, ZBTB26, ZBTB35, ZBTB38, ZBTB4, ZBTB40, ZBTB42, ZBTB43, ZBTB45, ZBTB6, ZC3H10, ZC3H12A, ZC3H15, ZC3H4, ZC3H6, ZC3H7A, ZC3HC1, ZCCHC4,
ZCRB1, ZDHHC1, ZER1, ZFAND1, ZFAND3, ZFAND6, ZFHX2, ZFHX3, ZFP14, ZFP3, ZFP36L1, ZFP62, ZFP91, ZFP91-CNTF, ZFPL1, ZFYVE16, ZFYVE26, ZGRF1, ZHX3, ZKSCAN1, ZKSCAN4, ZKSCAN5, ZMAT2, ZMAT5, ZMIZ1,
ZMPSTE24, ZMYM2, ZMYM6, ZMYND8, ZNF101, ZNF107, ZNF112, ZNF121, ZNF134, ZNF136, ZNF141, ZNF143, ZNF16, ZNF160, ZNF165, ZNF17, ZNF174, ZNF180, ZNF185, ZNF189, ZNF19, ZNF197, ZNF200, ZNF205, ZNF212,
ZNF217, ZNF219, ZNF221, ZNF223, ZNF226, ZNF227, ZNF230, ZNF232, ZNF233, ZNF235, ZNF239, ZNF248, ZNF251, ZNF254, ZNF256, ZNF263, ZNF268, ZNF280A, ZNF280C, ZNF280D, ZNF281, ZNF286A, ZNF286B, ZNF292, ZNF3,
ZNF304, ZNF318, ZNF321P, ZNF322, ZNF329, ZNF331, ZNF335, ZNF337, ZNF34, ZNF350, ZNF354B, ZNF354C, ZNF384, ZNF391, ZNF394, ZNF395, ZNF397, ZNF398, ZNF408, ZNF410, ZNF416, ZNF418, ZNF425, ZNF429, ZNF430,
ZNF431, ZNF432, ZNF433, ZNF440, ZNF442, ZNF444, ZNF449, ZNF460, ZNF461, ZNF484, ZNF490, ZNF493, ZNF518A, ZNF521, ZNF529, ZNF547, ZNF549, ZNF551, ZNF554, ZNF562, ZNF563, ZNF569, ZNF570, ZNF572, ZNF579,
ZNF580, ZNF581, ZNF585B, ZNF586, ZNF592, ZNF594, ZNF599, ZNF600, ZNF607, ZNF609, ZNF610, ZNF616, ZNF622, ZNF625, ZNF625-ZNF20, ZNF629, ZNF646, ZNF66, ZNF668, ZNF669, ZNF670, ZNF670-ZNF695, ZNF675, ZNF680, ZNF682,
ZNF687, ZNF697, ZNF700, ZNF701, ZNF703, ZNF708, ZNF714, ZNF721, ZNF724, ZNF726, ZNF736, ZNF737, ZNF740, ZNF747, ZNF750, ZNF75A, ZNF75D, ZNF76, ZNF764, ZNF766, ZNF778, ZNF785, ZNF786, ZNF787, ZNF791,
ZNF799, ZNF8, ZNF816, ZNF823, ZNF836, ZNF839, ZNF841, ZNF843, ZNF845, ZNF846, ZNF85, ZNF860, ZNF875, ZNF879, ZNF91, ZNFX1, ZNG1C, ZNG1E, ZNHIT2, ZNHIT3, ZNHIT6, ZNRD2, ZNRF1, ZRANB2, ZSCAN16,
ZSCAN21, ZSCAN30, ZSCAN32, ZSCAN5A, ZSCAN9, ZWINT, ZZZ3
